Organism: Danio rerio
Source: Alliance of Genome Resources curated wild-type expression
Aspect: zebrafish anatomy

Genes expressed here (4):
- gabra4 (gamma-aminobutyric acid type A receptor subunit alpha4): (Hatching:Long-pec, RNA in situ) PMID:41416012
- urp2 (urotensin II-related peptide): (Hatching:Long-pec, RNA in situ) PMID:40940409
- urp1 (urotensin-related peptide 1): (Hatching:Long-pec, RNA in situ) PMID:40940409
- pkd2l1 (polycystic kidney disease 2-like 1): (Hatching:Long-pec, RNA in situ) PMID:40940409; (Hatching:Long-pec, RNA in situ) PMID:41416012

Structure: ventral cerebrospinal fluid contacting neuron
A cerebrospinal fluid contacting neuron that originates form p3 progenitor domain. The apical extension of ventral CSF-cNs are more compact than that of dorsal CSF-cNs. Ventral CSF-cNs synapse with CaP motor neurons and project onto CoPA sensory interneurons. Ventral CSF-cNs respond to longitudinal contractions of the spinal cord.  Frequently called "KA neurons".
Identifier: ZFA:0007121
Synonyms: ventral CSF-cN; ventral CSF-cNs
Parent terms: is a cerebrospinal fluid contacting neuron
